Structure: muscle cell of abdominal 1 ventral acute muscle 1
Species: Drosophila melanogaster
Database: Alliance of Genome Resources curated wild-type expression
Description: Any muscle cell (FBbt:00005074) that is part of some abdominal 1 ventral acute muscle 1 (FBbt:00058467).
Identifier: FBbt:00000644
Synonyms: A1 VA1 cell
Parent terms: is a muscle cell of A1-7 ventral acute muscle 1; is a abdominal 1 ventral acute muscle cell; part of abdominal 1 ventral acute muscle 1

Genes expressed here (2):
- nau (nautilus): (embryonic stage 16, immunohistochemistry) PMID:1902570; (embryonic stage 14, in situ reporter) PMID:1902570; 6 more
- htl (heartless): (embryonic stage 13, RNA in situ) PMID:8330538
